# PHLDB1

Organism: Homo sapiens
Source: Harmonizome dataset Pathway Commons Protein-Protein Interactions
Set type: interacting protein
Association: protein-protein associations from low-throughput or high-throughput protein-protein interaction data
Measurement: association by data aggregation

pleckstrin homology-like domain, family B, member 1.  (NCBI Entrez Gene Database, 23187)

Genes (207):
LRPPRC, DSTN, CTNND1, XPO1, XPO7, ADAP1, BZW1, UCK2, CLIC1, RABL6, RHEB, REPS1, RALB, NSDHL, SAR1A, RANBP1, ARF6, PLLP, TFRC, SEPTIN11, ARHGAP1, MYH14, CNN2, DNM2, DYNC1I2,
ITGB1, HSDL2, PGAM1, NSF, ADD3, HSD17B4, ITGA6, ESYT1, ARF5, PPP1CA, ARF3, HADHA, TMEM33, VTA1, FAR2, CYTH3, SCP2, PKM, DNAJB6, TRIM28, COPB2, CYFIP1, ACP1, DIAPH1, B3GAT3,
EHD1, TAGLN2, TPM3, GNPAT, CHMP2A, SH3KBP1, HLA-A, HSPB1, ERAP1, CYTH1, PDLIM7, LDHA, EHD4, CAPZA1, SEPTIN7, PFKL, NTPCR, ACADVL, MYO1E, EPCAM, SNAPIN, CNOT9, PFKP, TPD52, CFL1,
ETHE1, FDFT1, ATP1A1, RAB11A, LRRC59, SPTAN1, ALDH1B1, FASN, FNTA, UBC, SCCPDH, RAN, KRAS, PDZD8, AP1B1, PTPN9, BAG3, SSRP1, SNX5, VSNL1, TMOD3, RPN2, ADD1, KPNB1, RAB6A,
SLC25A5, CAPZB, SEPTIN2, G6PD, UBE2N, SEPTIN9, ARCN1, KIF5B, HSPB8, SRP72, STUB1, RPN1, ACTB, ARHGAP8, TMEM109, MLF2, SPTBN1, DUSP23, SGPL1, BZW2, LLGL2, RAC2, DYNC1H1, MX1, HLA-H,
STXBP5, CLTC, PHGDH, POTEE, MARCKSL1, CSE1L, DRG1, HADHB, WBP2, SLC25A3, FANCI, SFXN1, TLN1, CTNNB1, MYH9, SRPK1, LBR, RRAS, CDK1, PITPNB, MYO18A, NACA, HLA-B, RALA, ZC3H15,
LGALS3, SQOR, AP2B1, G3BP1, STARD10, ACSL3, EPB41L2, NIPSNAP2, TSPAN8, AGPS, GAPDH, CYTH2, ACBD5, AIP, IQGAP1, NUDT4, AHNAK, VPS51, NAA15, ARL1, ECPAS, CPT1A, AKT1, ACSL5, DYNC1LI2,
DTYMK, CD9, LGALS4, SRP9, PHB1, COPA, PTGES2, SLC25A1, CUL3, MAPK1, TMOD2, PDS5A, PIGS, PLEK2, CDH1, PKN2, TBC1D4, TTC39B, NIPSNAP1, SLC25A24, SARNP, ITGB4, PLS1, ARF4, COPB1,
SRP54, TPD52L2, AP3S1, AMOT, SEC22B, GCN1, CHMP4B

Link: http://www.ncbi.nlm.nih.gov/gene/23187
